KIAA0825 (Homo sapiens): relations recorded in curated interaction databases

KIAA0825 interacts with APP (BioGRID) [PMID 21832049]; CDK2AP2 (BioGRID) [PMID 33283408]; DNAJB6 (IntAct) [PMID 32814053]; EMB (BioGRID) [PMID 33961781]; HGS (IntAct/BioGRID) [PMID 32296183]; ILF3 (BioGRID) [PMID 22751105]; KLF11 (IntAct) [PMID 32814053]; MYCN (BioGRID) [PMID 35013218]; OPTN (IntAct) [PMID 32814053]; TRIM63 (BioGRID) [PMID 31391242]; VIRMA (BioGRID) [PMID 29507755].